Organism: Homo sapiens
Source: miEAA, GO Annotations indirect mature

microRNAs (480):
hsa-let-7a-2-3p, hsa-let-7a-5p, hsa-let-7b-5p, hsa-let-7c-3p, hsa-let-7c-5p, hsa-let-7d-5p, hsa-let-7e-5p, hsa-let-7f-5p, hsa-let-7g-3p, hsa-let-7g-5p, hsa-let-7i-5p, hsa-miR-1-3p, hsa-miR-101-3p, hsa-miR-106a-3p, hsa-miR-106a-5p, hsa-miR-106b-5p, hsa-miR-107, hsa-miR-10a-3p, hsa-miR-10a-5p, hsa-miR-10b-5p, hsa-miR-1207-5p, hsa-miR-122-5p, hsa-miR-1228-3p, hsa-miR-1229-3p, hsa-miR-1229-5p,
hsa-miR-1233-5p, hsa-miR-1237-5p, hsa-miR-124-3p, hsa-miR-1244, hsa-miR-1245b-3p, hsa-miR-1249-5p, hsa-miR-1252-3p, hsa-miR-1255a, hsa-miR-1255b-5p, hsa-miR-125a-3p, hsa-miR-125a-5p, hsa-miR-125b-5p, hsa-miR-126-3p, hsa-miR-1275, hsa-miR-1296-3p, hsa-miR-1297, hsa-miR-1304-5p, hsa-miR-130a-3p, hsa-miR-130b-3p, hsa-miR-132-3p, hsa-miR-1321, hsa-miR-1324, hsa-miR-1343-5p, hsa-miR-135a-5p, hsa-miR-136-5p,
hsa-miR-137-3p, hsa-miR-138-2-3p, hsa-miR-139-5p, hsa-miR-142-3p, hsa-miR-144-3p, hsa-miR-145-5p, hsa-miR-1470, hsa-miR-149-3p, hsa-miR-149-5p, hsa-miR-154-5p, hsa-miR-155-5p, hsa-miR-15a-5p, hsa-miR-15b-5p, hsa-miR-16-1-3p, hsa-miR-16-5p, hsa-miR-17-3p, hsa-miR-17-5p, hsa-miR-181a-5p, hsa-miR-181b-5p, hsa-miR-181c-5p, hsa-miR-181d-5p, hsa-miR-1827, hsa-miR-185-3p, hsa-miR-185-5p, hsa-miR-18a-5p,
hsa-miR-18b-5p, hsa-miR-1910-3p, hsa-miR-1914-3p, hsa-miR-193a-3p, hsa-miR-193b-3p, hsa-miR-194-3p, hsa-miR-194-5p, hsa-miR-195-5p, hsa-miR-196a-5p, hsa-miR-196b-5p, hsa-miR-197-5p, hsa-miR-19a-5p, hsa-miR-19b-1-5p, hsa-miR-19b-2-5p, hsa-miR-19b-3p, hsa-miR-200b-3p, hsa-miR-200c-3p, hsa-miR-202-3p, hsa-miR-203a-3p, hsa-miR-204-5p, hsa-miR-205-3p, hsa-miR-205-5p, hsa-miR-2052, hsa-miR-20a-3p, hsa-miR-20a-5p,
hsa-miR-20b-5p, hsa-miR-21-5p, hsa-miR-211-3p, hsa-miR-211-5p, hsa-miR-212-3p, hsa-miR-216a-5p, hsa-miR-216b-5p, hsa-miR-218-5p, hsa-miR-219a-5p, hsa-miR-222-5p, hsa-miR-223-3p, hsa-miR-23b-3p, hsa-miR-24-3p, hsa-miR-2467-3p, hsa-miR-25-3p, hsa-miR-2681-5p, hsa-miR-26a-5p, hsa-miR-26b-5p, hsa-miR-29b-3p, hsa-miR-29c-3p, hsa-miR-300, hsa-miR-301a-3p, hsa-miR-301b-3p, hsa-miR-302a-3p, hsa-miR-302b-3p,
hsa-miR-302c-3p, hsa-miR-302d-3p, hsa-miR-302e, hsa-miR-3074-3p, hsa-miR-30a-3p, hsa-miR-30a-5p, hsa-miR-30b-5p, hsa-miR-30c-1-3p, hsa-miR-30c-2-3p, hsa-miR-30c-5p, hsa-miR-30d-3p, hsa-miR-30d-5p, hsa-miR-30e-3p, hsa-miR-30e-5p, hsa-miR-3123, hsa-miR-3127-3p, hsa-miR-3132, hsa-miR-3143, hsa-miR-3150a-3p, hsa-miR-3150b-3p, hsa-miR-3153, hsa-miR-3154, hsa-miR-3158-5p, hsa-miR-3171, hsa-miR-3175,
hsa-miR-3178, hsa-miR-3179, hsa-miR-3184-5p, hsa-miR-3191-5p, hsa-miR-3199, hsa-miR-32-5p, hsa-miR-323a-5p, hsa-miR-324-5p, hsa-miR-326, hsa-miR-328-5p, hsa-miR-329-3p, hsa-miR-330-3p, hsa-miR-330-5p, hsa-miR-331-3p, hsa-miR-335-3p, hsa-miR-335-5p, hsa-miR-338-3p, hsa-miR-33a-5p, hsa-miR-33b-3p, hsa-miR-33b-5p, hsa-miR-342-3p, hsa-miR-34a-5p, hsa-miR-34c-3p, hsa-miR-3529-3p, hsa-miR-3605-5p,
hsa-miR-3606-3p, hsa-miR-3606-5p, hsa-miR-3612, hsa-miR-362-3p, hsa-miR-363-3p, hsa-miR-365a-5p, hsa-miR-365b-5p, hsa-miR-3662, hsa-miR-3666, hsa-miR-3667-3p, hsa-miR-367-3p, hsa-miR-3678-3p, hsa-miR-3679-3p, hsa-miR-3684, hsa-miR-3688-3p, hsa-miR-3691-3p, hsa-miR-370-3p, hsa-miR-372-3p, hsa-miR-373-3p, hsa-miR-374c-5p, hsa-miR-375-3p, hsa-miR-378a-3p, hsa-miR-381-3p, hsa-miR-383-3p, hsa-miR-3907,
hsa-miR-3928-3p, hsa-miR-3934-3p, hsa-miR-3934-5p, hsa-miR-3978, hsa-miR-410-3p, hsa-miR-423-3p, hsa-miR-423-5p, hsa-miR-4257, hsa-miR-4261, hsa-miR-4262, hsa-miR-4267, hsa-miR-4270, hsa-miR-4276, hsa-miR-4283, hsa-miR-4284, hsa-miR-4287, hsa-miR-429, hsa-miR-4295, hsa-miR-4306, hsa-miR-431-3p, hsa-miR-4328, hsa-miR-4330, hsa-miR-4418, hsa-miR-4424, hsa-miR-4428,
hsa-miR-4434, hsa-miR-4441, hsa-miR-4443, hsa-miR-4445-5p, hsa-miR-4446-3p, hsa-miR-4447, hsa-miR-4450, hsa-miR-4458, hsa-miR-4469, hsa-miR-4472, hsa-miR-4474-5p, hsa-miR-4480, hsa-miR-4481, hsa-miR-4482-3p, hsa-miR-4488, hsa-miR-4492, hsa-miR-4498, hsa-miR-449a, hsa-miR-4500, hsa-miR-4505, hsa-miR-4510, hsa-miR-4516, hsa-miR-452-5p, hsa-miR-4525, hsa-miR-4534,
hsa-miR-454-3p, hsa-miR-4635, hsa-miR-4643, hsa-miR-4644, hsa-miR-4651, hsa-miR-466, hsa-miR-4665-5p, hsa-miR-4667-3p, hsa-miR-4677-3p, hsa-miR-4679, hsa-miR-4685-3p, hsa-miR-4685-5p, hsa-miR-4689, hsa-miR-4693-3p, hsa-miR-4697-5p, hsa-miR-4709-5p, hsa-miR-4716-3p, hsa-miR-4720-3p, hsa-miR-4723-5p, hsa-miR-4724-5p, hsa-miR-4727-3p, hsa-miR-4728-5p, hsa-miR-4731-5p, hsa-miR-4735-3p, hsa-miR-4736,
hsa-miR-4738-3p, hsa-miR-4739, hsa-miR-4745-5p, hsa-miR-4751, hsa-miR-4755-5p, hsa-miR-4756-5p, hsa-miR-4763-3p, hsa-miR-4764-3p, hsa-miR-4773, hsa-miR-4775, hsa-miR-4782-3p, hsa-miR-4783-5p, hsa-miR-4784, hsa-miR-4789-3p, hsa-miR-4789-5p, hsa-miR-4796-3p, hsa-miR-4804-3p, hsa-miR-483-3p, hsa-miR-484, hsa-miR-485-5p, hsa-miR-490-3p, hsa-miR-490-5p, hsa-miR-491-5p, hsa-miR-493-3p, hsa-miR-493-5p,
hsa-miR-495-3p, hsa-miR-5001-5p, hsa-miR-5003-3p, hsa-miR-5006-3p, hsa-miR-500a-5p, hsa-miR-5010-5p, hsa-miR-504-3p, hsa-miR-506-5p, hsa-miR-508-3p, hsa-miR-508-5p, hsa-miR-5088-3p, hsa-miR-509-3-5p, hsa-miR-509-5p, hsa-miR-5093, hsa-miR-513a-3p, hsa-miR-513c-3p, hsa-miR-518c-5p, hsa-miR-5192, hsa-miR-5194, hsa-miR-519a-3p, hsa-miR-519b-3p, hsa-miR-519c-3p, hsa-miR-519d-3p, hsa-miR-520a-3p, hsa-miR-520b-3p,
hsa-miR-520c-3p, hsa-miR-520d-3p, hsa-miR-520e-3p, hsa-miR-520f-3p, hsa-miR-526b-5p, hsa-miR-532-5p, hsa-miR-543, hsa-miR-548a-3p, hsa-miR-548ah-3p, hsa-miR-548am-3p, hsa-miR-548ar-3p, hsa-miR-548as-3p, hsa-miR-548az-3p, hsa-miR-548e-3p, hsa-miR-548f-3p, hsa-miR-548o-3p, hsa-miR-552-3p, hsa-miR-5581-3p, hsa-miR-5582-3p, hsa-miR-5585-3p, hsa-miR-561-5p, hsa-miR-568, hsa-miR-5681a, hsa-miR-5681b, hsa-miR-5688,
hsa-miR-5692a, hsa-miR-5693, hsa-miR-5698, hsa-miR-5700, hsa-miR-5703, hsa-miR-5739, hsa-miR-578, hsa-miR-5787, hsa-miR-582-5p, hsa-miR-583, hsa-miR-591, hsa-miR-603, hsa-miR-6073, hsa-miR-6076, hsa-miR-608, hsa-miR-6127, hsa-miR-6129, hsa-miR-6130, hsa-miR-6133, hsa-miR-6134, hsa-miR-618, hsa-miR-623, hsa-miR-624-3p, hsa-miR-624-5p, hsa-miR-625-5p,
hsa-miR-627-3p, hsa-miR-629-3p, hsa-miR-633, hsa-miR-637, hsa-miR-648, hsa-miR-650, hsa-miR-6502-3p, hsa-miR-651-3p, hsa-miR-6510-5p, hsa-miR-6511a-5p, hsa-miR-6512-5p, hsa-miR-6514-5p, hsa-miR-654-3p, hsa-miR-655-3p, hsa-miR-6731-5p, hsa-miR-6733-5p, hsa-miR-6734-3p, hsa-miR-6734-5p, hsa-miR-6738-5p, hsa-miR-6739-5p, hsa-miR-6752-5p, hsa-miR-6753-5p, hsa-miR-6754-5p, hsa-miR-6756-3p, hsa-miR-6756-5p,
hsa-miR-6757-3p, hsa-miR-6760-5p, hsa-miR-6763-5p, hsa-miR-6764-3p, hsa-miR-6766-3p, hsa-miR-6766-5p, hsa-miR-6769a-5p, hsa-miR-6769b-5p, hsa-miR-6770-5p, hsa-miR-6778-5p, hsa-miR-6782-5p, hsa-miR-6785-5p, hsa-miR-6788-5p, hsa-miR-6794-5p, hsa-miR-6795-5p, hsa-miR-6797-3p, hsa-miR-6797-5p, hsa-miR-6798-5p, hsa-miR-6804-5p, hsa-miR-6805-5p, hsa-miR-6808-5p, hsa-miR-6824-3p, hsa-miR-6825-5p, hsa-miR-6826-3p, hsa-miR-6829-5p,
hsa-miR-6830-3p, hsa-miR-6830-5p, hsa-miR-6837-5p, hsa-miR-6842-5p, hsa-miR-6846-5p, hsa-miR-6847-5p, hsa-miR-6848-5p, hsa-miR-6857-5p, hsa-miR-6858-5p, hsa-miR-6868-5p, hsa-miR-6869-5p, hsa-miR-6870-5p, hsa-miR-6872-3p, hsa-miR-6873-5p, hsa-miR-6878-5p, hsa-miR-6883-5p, hsa-miR-6885-5p, hsa-miR-6887-5p, hsa-miR-6888-5p, hsa-miR-6893-5p, hsa-miR-708-5p, hsa-miR-7109-5p, hsa-miR-7110-5p, hsa-miR-7111-5p, hsa-miR-7113-5p,
hsa-miR-7150, hsa-miR-7151-5p, hsa-miR-760, hsa-miR-762, hsa-miR-764, hsa-miR-766-3p, hsa-miR-766-5p, hsa-miR-7845-5p, hsa-miR-7977, hsa-miR-8052, hsa-miR-8064, hsa-miR-8068, hsa-miR-8076, hsa-miR-8082, hsa-miR-8084, hsa-miR-8085, hsa-miR-8485, hsa-miR-877-3p, hsa-miR-891a-5p, hsa-miR-892c-5p, hsa-miR-9-3p, hsa-miR-9-5p, hsa-miR-92a-2-5p, hsa-miR-92a-3p, hsa-miR-92b-3p,
hsa-miR-93-5p, hsa-miR-939-5p, hsa-miR-940, hsa-miR-942-5p, hsa-miR-98-5p

microRNA set: negative regulation of DNA binding (GO:0043392)
